Organism: Homo sapiens
Source: Gene Ontology annotations
Aspect: biological process
Evidence codes: IBA biological aspect of ancestor; IDA direct assay; IEA electronic annotation; IMP mutant phenotype; ISS sequence or structural similarity

Genes annotated directly (23):
- DHX33 (DEAH-box helicase 33): involved in, IDA PMID:23871209
- CASP1 (caspase 1): involved in, IDA PMID:39333773
- CASR (calcium sensing receptor): involved in, IDA PMID:32843625; ISS; IEA
- PLCG2 (phospholipase C gamma 2): acts upstream of or within, IMP (occurs in mature microglial cell; part of intracellular signal transduction) PMID:32514138
- LATS1 (large tumor suppressor kinase 1): involved in, IDA PMID:39173637; IEA
- BTK (Bruton tyrosine kinase): involved in, IDA PMID:34554188; IEA
- PTPN22 (protein tyrosine phosphatase non-receptor type 22): involved in, IDA PMID:27043286
- GNAS (GNAS complex locus): involved in, IDA PMID:35025664
- OR6A2 (olfactory receptor family 6 subfamily A member 2): involved in, IDA PMID:35025664; IEA
- BRCC3 (BRCA1/BRCA2-containing complex subunit 3): involved in, IDA PMID:28943315; ISS; IEA
- DDX3X (DEAD-box helicase 3 X-linked): involved in, ISS
- ZDHHC5 (zDHHC palmitoyltransferase 5): involved in, IDA PMID:38092000
- MARK4 (microtubule affinity regulating kinase 4): involved in, IDA PMID:28656979; IEA
- GBP5 (guanylate binding protein 5): involved in, IDA PMID:22461501
- MARCHF5 (membrane associated ring-CH-type finger 5): involved in, IDA PMID:37575012
- MAPK8 (mitogen-activated protein kinase 8): involved in, IDA PMID:28943315
- STMP1 (short transmembrane mitochondrial protein 1): involved in, ISS
- NEK7 (NIMA related kinase 7): involved in, IDA PMID:31189953; IDA PMID:36442502; IDA PMID:39173637; IBA; 1 more
- MAVS (mitochondrial antiviral signaling protein): involved in, IDA PMID:23582325; IEA
- MYD88 (MYD88 innate immune signal transduction adaptor): involved in, IMP PMID:33718825
- ZDHHC1 (zDHHC palmitoyltransferase 1): involved in, IDA PMID:39173637
- USP50 (ubiquitin specific peptidase 50): acts upstream of or within, IMP PMID:28094437 | involved in, IBA; IEA
- LATS2 (large tumor suppressor kinase 2): involved in, IDA PMID:39173637; IEA

Genes annotated directly: involved in, ISS; IEA (9):
ADCY7 CD36 KCNK6 P2RX7 PPP2CA PRKD1 TLR4 TLR6 TLR9

GO term: positive regulation of NLRP3 inflammasome complex assembly
Any process that activates or increases the frequency, rate or extent of NLRP3 inflammasome complex assembly.
Identifier: GO:1900227
Synonyms: activation of NALP3 inflammasome complex assembly; positive regulation of NALP3 inflammasome complex assembly; up regulation of NALP3 inflammasome complex assembly; up regulation of NLRP3 inflammasome complex assembly; up-regulation of NALP3 inflammasome complex assembly; up-regulation of NLRP3 inflammasome complex assembly
Parent terms: is a positive regulation of protein-containing complex assembly; is a regulation of NLRP3 inflammasome complex assembly; part of positive regulation of inflammasome-mediated signaling pathway
Regulates: positively regulates NLRP3 inflammasome complex assembly
